# amyloid-beta binding

Organism: Drosophila melanogaster
Source: Gene Ontology annotations
Aspect: molecular function
Evidence codes: IBA biological aspect of ancestor; IPI physical interaction

Binding to an amyloid-beta peptide/protein.

Genes annotated directly (2):
- APP-BP1 (beta-Amyloid precursor protein binding protein 1): enables, IPI with Appl PMID:16628230
- CG3662 (uncharacterized protein): enables, IBA

Identifier: GO:0001540
Synonyms: beta-amyloid binding
Parent terms: is a peptide binding
